Organism: Rattus norvegicus
Source: Rat Genome Database disease ontology annotations
Evidence codes: ISO sequence orthology

Genes annotated directly (1):
- Vhl (von Hippel-Lindau tumor suppressor): ISO from ClinVar PMID:10567493

Disease: cerebellar angioblastoma
A hemangioma of the cerebellum that tends to be associated with von Hippel-Lindau disease. (Merriam-Webster)
Identifier: DOID:6500
Synonyms: cerebellar hemangioblastoma; hemangioblastoma of cerebellum
Parent terms: is a carcinoma; is a cerebellum cancer; is a central nervous system hemangioma; is a hemangioblastoma
